# BBS1

Organism: Homo sapiens
Source: Enrichr library BioPlex 2017
Set type: proteins that physically interact with the named protein or belong to its complex
Resource: http://bioplex.hms.harvard.edu/

Genes (15):
- TTC8 (tetratricopeptide repeat domain 8)
- BBS9 (Bardet-Biedl syndrome 9)
- IARS2 (isoleucyl-tRNA synthetase 2, mitochondrial)
- HSPA8 (heat shock protein family A (Hsp70) member 8)
- OMD (osteomodulin)
- IFT43 (intraflagellar transport 43)
- BBS4 (Bardet-Biedl syndrome 4)
- BBS5 (Bardet-Biedl syndrome 5)
- KIFBP (kinesin family binding protein)
- DPP3 (dipeptidyl peptidase 3)
- TRIM44 (TRIM family member 44)
- LZTFL1 (leucine zipper transcription factor like 1)
- BBS7 (Bardet-Biedl syndrome 7)
- BBS2 (Bardet-Biedl syndrome 2)
- AVIL (advillin)
